Organism: Homo sapiens
Source: ChEA3, GTEx co-expression library
Content: the 300 genes whose expression follows the factor's most closely across GTEx samples

Co-expressed genes (299):
ARHGEF1, ARHGAP4, HLA-F, IL10RA, TMC8, INPP5D, SIPA1, PARVG, RASAL3, AKNA, CD37, TRIM38, NLRC5, ADPGK, APOBEC3D, BTN3A2, BTN3A1, TRAF3IP3, IKZF1, DENND1C, NLRC3, UNC93B1, KLHL6, MFNG, TYK2,
PSMB8-AS1, BTN3A3, GVINP1, ANXA2R, ARHGAP45, CARD11, ITGAL, ABI3, PATL2, TRIM22, PLCB2, PTPRCAP, TBC1D10C, ISG20, CASP10, ACAP1, SP100, HLA-DOB, GSDMD, SP110, TCIRG1, FCMR, PSMB8, HLA-A, FGD2,
HSH2D, RHOH, SASH3, DOCK2, IL12RB1, SP140, FLI1, RNF166, CYBA, CD1D, TXK, IL24, TNFRSF14, PSME1, CASP8, TMC6, ELF4, UNC13D, CARD8, DENND2D, CD52, DOCK8, UBA7, TAPBP, IFNAR2,
MAN2B1, CERKL, PARP12, PIK3R5, ARHGAP25, PTPN6, TIGIT, MAP4K1, SCML4, CD84, PSMB9, GIMAP2, USF1, FERMT3, CD2, SLAMF6, MPEG1, GRAP, APOBEC3F, CASP1, KLRK1, LCP2, FXYD5, LCK, ZC3HAV1,
GPR171, CD96, ARPC1B, CD6, UBASH3A, LIMD2, HLA-B, ARAP1, ITGB2-AS1, BAX, IL27RA, CXorf38, DDX60L, PARP15, UCP2, THEMIS2, LINC00926, ITK, HLA-DMB, TMEM106A, CNR2, NIBAN3, RASGRP2, CCR5, WIPF1,
TRPV2, IL2RG, MICB, HLA-DMA, PPP1R18, PCED1B-AS1, LY9, LTB, CD4, INTS4, RNF213, IRF8, IRF2, PIK3CD, STK17B, SLC15A3, MLKL, CRTC2, STK10, ADCY7, TAP2, ARHGAP30, NRROS, CMTM7, PCED1B,
LAX1, ZAP70, ZNF831, ZBP1, CYBC1, JAK3, PTPN22, GMIP, FES, FMNL1, CORO7, SIRPG, STK4, CARD16, CIITA, NAPSB, PARP9, CD79B, TMEM156, BTK, TRIM21, CD3D, HCP5, ATG16L2, CD27,
ZC3H12D, LILRB1, VAV1, CARINH, SLFN12L, PYHIN1, HLA-DPB1, NCKAP1L, TGFB1, CSK, DOK2, ARHGAP9, TRIM14, RESF1, CYBB, GIMAP1, GPR65, SAMD9L, DOK1, RHBDF2, GRAP2, CXCR5, FCRL1, TAGAP, DTX3L,
RRN3P2, ZNF101, AOAH, PSMB10, ZNF394, PLCG2, PARP8, CDC42SE1, CTLA4, IGFLR1, MANBA, FKBP15, LAPTM5, SNX20, SIT1, LINC00861, APOBEC3G, HCST, LY86, LINC00426, NAGA, ETS1, CD3G, RAC2, SMCHD1,
CORO1A, RCSD1, TCF7, DEF6, CD8A, SH3TC1, MIR3667HG, CALHM6, LSP1, BANK1, IRF7, PSTPIP2, CD180, GAB3, RIN3, IRAK4, CD244, TEPSIN, SYK, HCLS1, LYN, STK17A, CD3E, KLRB1, ICOS,
TRIM25, CD53, GIMAP4, MYO1G, PTPRC, FCGR2B, TTC24, RNASET2, WAS, NADK, PLEKHO2, COTL1, B2M, ITGB7, TRAT1, SIGIRR, RIPK3, CD300A, ST8SIA4, TTC13, P2RY8, LILRB2, KCNA3, TAPBPL, ANKRD44,
ADGRG5, MYD88, PTPN7, RAB8A, CD33, GPSM3, GNGT2, ARHGAP15, ERICH1, IL18BP, CD74, CARD9, CD40LG, STAT6, FLT3LG, ADA2, RUBCNL, PSTPIP1, CYTIP, EPSTI1, ATP2A3, HELZ2, PDE6G, IFI30

Transcription factor: SP140L (SP140 like nuclear body protein)
